Organism: Danio rerio
Source: Gene Ontology annotations
Aspect: molecular function
Evidence codes: IBA biological aspect of ancestor

Genes annotated directly (1):
- slc6a14 (solute carrier family 6 member 14): enables, IBA

GO term: (R)-carnitine transmembrane transporter activity
Enables the transfer of (R)-carnitine from one side of a membrane to the other.
Identifier: GO:1901235
Parent terms: is a carnitine transmembrane transporter activity
